microRNA: gga-miR-6545-5p
Species: Gallus gallus
Database: miRDB v6.0
Method: targets predicted by MirTarget, scored from 50 to 100; a score above 80 is most likely real

Predicted targets, score 80 to 90 (204):
AADACL4B, ABCB5, ACSL1, ADAMTS18, ADAMTS20, ADNP2, ANAPC4, ANGEL1, ANKDD1B, ANKRD1, ANKRD29, ANP32E, APPL1, ARHGAP19, ARHGAP21, ARID2, ARL5B, ARMC1, ASXL1, ATAD2, AvBD8, BLOC1S6, C17orf75, C2H9ORF30, C4BPS,
CA8, CACNA1E, CACNB2, CADM2, CAMK1G, CAMK2D, CASC4, CBP1A4, CD83, CENPE, CEP128, CFAP90, CFAP97, CHN2, CHRNA5, CLCN1, CLSTN2, CNBP, COL11A1, COQ7, CPEB1, CPEB2, CREBL2, CTNNA2, CUL2,
CYYR1, DAB1, DCBLD2, DCLK1, DPF3, EHF, ERO1B, ESRP1, F10, FAM149A, FAM171B, FBXW7, FOXF1, FREM2, FSAF1, FTO, GDF2, GLRA2, GNB1, GNB1L, GPR146, GPR27, GSPT2, GTF2A1, HCFC2,
HSPA12A, IARS2, IGSF5, IKZF2, IL1RL2, IMPA1, INO80D, ISLR, ITGB8, KBP, KCNA2, KCNN2, KCNQ3, KDM7A, KIF20A, KSR1, LEMD3, LGR5, LONRF3, LONRF4, LPP, LRRC19, LZIC, MANEA, MCF2L,
MKI67, MKRN2OS, MLLT3, MMP16, MSMO1, MTFR1L, MYPN, NCOR1, NEK6, NEXMIF, NMBR, NQO1, NR3C2, NR6A1, NUP50, OIP5, ONECUT2, ORC5, OTOA, PCASP3, PDE6C, PDPK1, PELI2, PIGK, PLA2G4A,
PLA2G6, PLCE1, PLCH1, PLCXD1, PLCXD2, PPP3R1, PRDM1, PTAR1, PTGFRN, PXDN, RAB12, RAB43, RAP1B, RASGRF2, RASL11AL, RBSN, RC3H1, RGS12, RGS5, RIMS1, RNF7, RNPS1, SEC63, SEMA3D, SEMA6A,
SIN3B, SLC22A23, SLC34A2, SLC35F1, SLC45A4, SMAD5, SMOC1, SOS1, SPTBN1, SRD5A1, SRSF10, SS18, STAG1, STARD5, STRN3, SYNGAP1, TBCK, TBL1XR1, TBX18, THADA, THSD4, TLDC1, TMEM164, TMEM240, TMOD1,
TNFRSF1A, TNPO1, TPK1, TRAF6, TRIM23, TRIO, TSHZ2, TUBB2A, UBL3, UBN1, UBP1, UGGT1, UPF2, USP15, VCPIP1, VIM, VPS50, WDR36, WDR45B, WDR86, YIPF3, YTHDF3, ZBTB18, ZBTB24, ZC3H7A,
ZDHHC23, ZMAT4, ZMYND11, ZSWIM6

Predicted targets, score 90 to 100 (108):
- SYNE3 (spectrin repeat containing nuclear envelope family member)
- SHANK2 (SH3 and multiple ankyrin repeat domains 2)
- KCTD21 (potassium channel tetramerization domain containing 21)
- FAM167A (family with sequence similarity 167, member A)
- PIM3 (pim-3 oncogene)
- TIAM2 (T-cell lymphoma invasion and metastasis 2)
- CAPSL (calcyphosine like)
- CEP170B (centrosomal protein 170B)
- CHMP3 (charged multivesicular body protein 3)
- FAM155A (family with sequence similarity 155 member A)
- NUFIP2 (NUFIP2, FMR1 interacting protein 2)
- SLC13A4 (solute carrier family 13 member 4)
- PURG (purine rich element binding protein G)
- SLC6A15 (solute carrier family 6 member 15)
- LSM12 (LSM12 homolog)
- CDK6 (cyclin dependent kinase 6)
- KCNQ5 (potassium voltage-gated channel subfamily Q member 5)
- ASH1L (ASH1 like histone lysine methyltransferase)
- H2AZ1 (H2A.Z variant histone 1)
- ATP1B1 (ATPase Na+/K+ transporting subunit beta 1)
- FCHSD2 (FCH and double SH3 domains 2)
- MCTP1 (multiple C2 and transmembrane domain containing 1)
- LOC100857659 (keratin, type I cytoskeletal 42-like)
- NR4A2 (nuclear receptor subfamily 4 group A member 2)
- ERRFI1 (ERBB receptor feedback inhibitor 1)
- SOCS1 (suppressor of cytokine signaling 1)
- GPR85 (G protein-coupled receptor 85)
- EPHA2 (EPH receptor A2)
- ITPRIP (inositol 1,4,5-trisphosphate receptor interacting protein)
- SIDT1 (SID1 transmembrane family member 1)
- SOCS4 (suppressor of cytokine signaling 4)
- DST (dystonin)
- ZMAT3 (zinc finger matrin-type 3)
- PCSK5 (proprotein convertase subtilisin/kexin type 5)
- LRRN1 (leucine rich repeat neuronal 1)
- LIN7C (lin-7 homolog C, crumbs cell polarity complex component)
- LDB2 (LIM domain binding 2)
- ACVR2A (activin A receptor type 2A)
- POLR1A (RNA polymerase I subunit A)
- KHDC4 (KH domain containing 4, pre-mRNA splicing factor)
- RNF146 (ring finger protein 146)
- PIK3CD (phosphatidylinositol-4,5-bisphosphate 3-kinase catalytic subunit delta)
- EPG5 (ectopic P-granules autophagy protein 5 homolog)
- IFT140 (intraflagellar transport 140)
- HMGCR (3-hydroxy-3-methylglutaryl-CoA reductase)
- ANKMY1 (ankyrin repeat and MYND domain containing 1)
- ARB2A (ARB2 cotranscriptional regulator A)
- FAM26E (family with sequence similarity 26 member E)
- XKR6 (XK related 6)
- BCAT1 (branched chain amino acid transaminase 1)
- TAGAP (T-cell activation RhoGTPase activating protein)
- FBXO47 (F-box protein 47)
- LZTS1 (leucine zipper tumor suppressor 1)
- KCNA5 (potassium voltage-gated channel subfamily A member 5)
- ANAPC10 (anaphase promoting complex subunit 10)
- CLMP (CXADR like membrane protein)
- VRK1 (VRK serine/threonine kinase 1)
- ARV1 (ARV1 homolog, fatty acid homeostasis modulator)
- NME1 (NME/NM23 nucleoside diphosphate kinase 1)
- PRKCI (protein kinase C iota)
- ING2 (inhibitor of growth family member 2)
- ZBTB41 (zinc finger and BTB domain containing 41)
- AR (androgen receptor)
- DNER (delta/notch like EGF repeat containing)
- NIPSNAP3A (nipsnap homolog 3A)
- KCNS2 (potassium voltage-gated channel modifier subfamily S member 2)
- FIGN (fidgetin, microtubule severing factor)
- ACER3 (alkaline ceramidase 3)
- ELF1 (E74 like ETS transcription factor 1)
- RAB11FIP4 (RAB11 family interacting protein 4)
- WDR44 (WD repeat domain 44)
- DCTN4 (dynactin subunit 4)
- PTCHD1 (patched domain containing 1)
- ACAD9 (acyl-CoA dehydrogenase family member 9)
- SLC19A2 (solute carrier family 19 member 2)
- LCA5 (LCA5, lebercilin)
- TAF5L (TATA-box binding protein associated factor 5 like)
- DIS3L2 (DIS3 like 3'-5' exoribonuclease 2)
- LGALSL (galectin like)
- NAF1 (nuclear assembly factor 1 ribonucleoprotein)
- CRADD (CASP2 and RIPK1 domain containing adaptor with death domain)
- PAFAH1B1 (platelet activating factor acetylhydrolase 1b regulatory subunit 1)
- WRNIP1 (Werner helicase interacting protein 1)
- RBFOX1 (RNA binding fox-1 homolog 1)
- SMIM15 (small integral membrane protein 15)
- GRB10 (growth factor receptor bound protein 10)
- SORL1 (sortilin related receptor 1)
- ERLIN2 (ER lipid raft associated 2)
- GRIA2 (glutamate ionotropic receptor AMPA type subunit 2)
- FBXW11 (F-box and WD repeat domain containing 11)
- SGCD (sarcoglycan delta)
- NR2C2 (nuclear receptor subfamily 2 group C member 2)
- ANTXRL (ANTXR like)
- BAZ1B (bromodomain adjacent to zinc finger domain 1B)
- PNKD (paroxysmal nonkinesigenic dyskinesia)
- CCSER1 (coiled-coil serine rich protein 1)
- ATP2B1 (ATPase plasma membrane Ca2+ transporting 1)
- KBTBD8 (kelch repeat and BTB domain containing 8)
- POF1B (premature ovarian failure, 1B)
- SEC22B (SEC22 homolog B, vesicle trafficking protein)
- DUSP27 (dual specificity phosphatase 27 (putative))
- UBN2 (ubinuclein 2)
- CTDSPL2 (CTD small phosphatase like 2)
- LAPTM4B (lysosomal protein transmembrane 4 beta)
- WRB (tryptophan rich basic protein)
- FLRT2 (fibronectin leucine rich transmembrane protein 2)
- ADAMTS17 (ADAM metallopeptidase with thrombospondin type 1 motif 17)
- ATP2A2 (ATPase sarcoplasmic/endoplasmic reticulum Ca2+ transporting 2)

Transcript models since retired from RefSeq, score 80 or more (207):
NM_204907, XM_001231776, XM_001234280, XM_003641358, XM_004937341, XM_004937342, XM_004938794, XM_004942018, XM_004943633, XM_004944731, XM_004944816, XM_004945303, XM_004945336, XM_004945338, XM_004945340, XM_004949389, XM_004949394, XM_015274672, XM_015275703, XM_015275924, XM_015275925, XM_015276099, XM_015276101, XM_015276560, XM_015276955,
XM_015276999, XM_015277127, XM_015277514, XM_015277707, XM_015277708, XM_015277811, XM_015277812, XM_015277815, XM_015277827, XM_015278173, XM_015278174, XM_015278175, XM_015278176, XM_015278177, XM_015278178, XM_015278179, XM_015278182, XM_015278183, XM_015278243, XM_015278293, XM_015278667, XM_015279095, XM_015279759, XM_015280415, XM_015280450,
XM_015280667, XM_015280885, XM_015281336, XM_015281338, XM_015281394, XM_015282427, XM_015282511, XM_015283444, XM_015283756, XM_015283863, XM_015283940, XM_015283943, XM_015283944, XM_015284075, XM_015284076, XM_015284077, XM_015284444, XM_015284550, XM_015284551, XM_015284730, XM_015284736, XM_015284737, XM_015285097, XM_015285441, XM_015285442,
XM_015285569, XM_015285721, XM_015285732, XM_015285733, XM_015286027, XM_015286169, XM_015286882, XM_015286883, XM_015286885, XM_015286886, XM_015286887, XM_015286888, XM_015286890, XM_015286922, XM_015286924, XM_015287355, XM_015287357, XM_015287366, XM_015287395, XM_015287398, XM_015287524, XM_015287610, XM_015287611, XM_015287612, XM_015287771,
XM_015287860, XM_015287861, XM_015287862, XM_015287863, XM_015287865, XM_015287866, XM_015287867, XM_015287868, XM_015287964, XM_015288026, XM_015288706, XM_015288711, XM_015288712, XM_015289359, XM_015289820, XM_015290241, XM_015290476, XM_015290479, XM_015290480, XM_015290532, XM_015290534, XM_015290535, XM_015290536, XM_015290537, XM_015290538,
XM_015290539, XM_015290540, XM_015290541, XM_015290563, XM_015290564, XM_015290565, XM_015290566, XM_015290567, XM_015290568, XM_015290569, XM_015290570, XM_015290919, XM_015290922, XM_015290924, XM_015290931, XM_015290932, XM_015290933, XM_015290934, XM_015290935, XM_015290936, XM_015291426, XM_015291427, XM_015291435, XM_015291436, XM_015291438,
XM_015291439, XM_015291440, XM_015291708, XM_015291732, XM_015291816, XM_015291820, XM_015292035, XM_015292114, XM_015292115, XM_015292957, XM_015292959, XM_015292960, XM_015292961, XM_015293332, XM_015293903, XM_015293904, XM_015293906, XM_015293909, XM_015293968, XM_015294037, XM_015294277, XM_015294558, XM_015294559, XM_015294560, XM_015294561,
XM_015294589, XM_015294593, XM_015294594, XM_015294595, XM_015294906, XM_015294907, XM_015295223, XM_015297001, XM_015297278, XM_015297294, XM_015297676, XM_015299045, XM_015299046, XM_015299047, XM_015299182, XM_015299183, XM_015299192, XM_015299193, XM_015299198, XM_015299200, XM_015299209, XM_015300095, XM_015300147, XM_015300399, XM_015300400,
XM_413799, XM_414420, XM_416915, XM_417330, XM_422773, XM_425704, XM_426077
